Organism: Homo sapiens
Source: Enrichr library Orphanet Augmented 2021
Set type: genes associated with a disease
Resource: http://www.orphadata.org/

Genes (101):
- WNT5A (Wnt family member 5A)
- FERMT2 (FERM domain containing kindlin 2)
- ROR1 (ROR family WNT receptor 1)
- MPDZ (multiple PDZ domain crumbs cell polarity complex component)
- NAV2 (neuron navigator 2)
- TENM4 (teneurin transmembrane protein 4)
- TRPC4 (transient receptor potential cation channel subfamily C member 4)
- GLI3 (GLI family zinc finger 3)
- ITSN1 (intersectin 1)
- MYH10 (myosin heavy chain 10)
- ROBO2 (roundabout guidance receptor 2)
- LYPD6 (LY6/PLAUR domain containing 6)
- COL4A5 (collagen type IV alpha 5 chain)
- TMEFF1 (transmembrane protein with EGF like and two follistatin like domains 1)
- TYRO3 (TYRO3 protein tyrosine kinase)
- PLEKHA5 (pleckstrin homology domain containing A5)
- KIAA1549 (KIAA1549)
- ZNF462 (zinc finger protein 462)
- SHISAL1 (shisa like 1)
- LAMB1 (laminin subunit beta 1)
- GLI2 (GLI family zinc finger 2)
- NLGN1 (neuroligin 1)
- MAP1B (microtubule associated protein 1B)
- RNF150 (ring finger protein 150)
- TNC (tenascin C)
- ROBO1 (roundabout guidance receptor 1)
- FAT1 (FAT atypical cadherin 1)
- UGGT2 (UDP-glucose glycoprotein glucosyltransferase 2)
- LRP4 (LDL receptor related protein 4)
- COL4A1 (collagen type IV alpha 1 chain)
- SLC6A15 (solute carrier family 6 member 15)
- ENAH (ENAH actin regulator)
- COL4A6 (collagen type IV alpha 6 chain)
- FKBP10 (FKBP prolyl isomerase 10)
- HMGA2 (high mobility group AT-hook 2)
- ANK2 (ankyrin 2)
- SALL1 (spalt like transcription factor 1)
- ANTXR1 (ANTXR cell adhesion molecule 1)
- CSRP2 (cysteine and glycine rich protein 2)
- ARHGAP28 (Rho GTPase activating protein 28)
- RAB40A (RAB40A, member RAS oncogene family)
- LAMA1 (laminin subunit alpha 1)
- KIRREL1 (kirre like nephrin family adhesion molecule 1)
- ANO4 (anoctamin 4)
- FAT3 (FAT atypical cadherin 3)
- ALDH7A1 (aldehyde dehydrogenase 7 family member A1)
- FGF2 (fibroblast growth factor 2)
- KIAA1549L (KIAA1549 like)
- COL4A2 (collagen type IV alpha 2 chain)
- BMPR1A (bone morphogenetic protein receptor type 1A)
- CALD1 (caldesmon 1)
- GJC1 (gap junction protein gamma 1)
- WNK3 (WNK lysine deficient protein kinase 3)
- MMP16 (matrix metallopeptidase 16)
- COL25A1 (collagen type XXV alpha 1 chain)
- PCDH18 (protocadherin 18)
- CHST3 (carbohydrate sulfotransferase 3)
- GPX8 (glutathione peroxidase 8 (putative))
- FMN2 (formin 2)
- EDIL3 (EGF like and discoidin domains 3)
- DOCK7 (dedicator of cytokinesis 7)
- PDE10A (phosphodiesterase 10A)
- MEIS3 (Meis homeobox 3)
- TENM3 (teneurin transmembrane protein 3)
- CCDC8 (coiled-coil domain containing 8 subunit of 3M complex)
- DZIP1 (DAZ interacting zinc finger protein 1)
- PTPRZ1 (protein tyrosine phosphatase receptor type Z1)
- CACNA2D1 (calcium voltage-gated channel auxiliary subunit alpha2delta 1)
- TUSC3 (tumor suppressor candidate 3)
- GPR161 (G protein-coupled receptor 161)
- NAV1 (neuron navigator 1)
- LRCH2 (leucine rich repeats and calponin homology domain containing 2)
- SFRP1 (secreted frizzled related protein 1)
- RASSF8 (Ras association domain family member 8)
- BNC2 (basonuclin zinc finger protein 2)
- FARP1 (FERM, ARH/RhoGEF and pleckstrin domain protein 1)
- PTPN14 (protein tyrosine phosphatase non-receptor type 14)
- TMEM200C (transmembrane protein 200C)
- CRMP1 (collapsin response mediator protein 1)
- MYO10 (myosin X)
- FBLN1 (fibulin 1)
- RAI14 (retinoic acid induced 14)
- ADAMTS3 (ADAM metallopeptidase with thrombospondin type 1 motif 3)
- FIGN (fidgetin, microtubule severing factor)
- LIFR (LIF receptor subunit alpha)
- SYT14 (synaptotagmin 14)
- CDH2 (cadherin 2)
- PCDH7 (protocadherin 7)
- PRTG (protogenin)
- SLIT2 (slit guidance ligand 2)
- COL11A1 (collagen type XI alpha 1 chain)
- PTPRG (protein tyrosine phosphatase receptor type G)
- GRID2 (glutamate ionotropic receptor delta type subunit 2)
- MID1 (midline 1)
- MAGEL2 (MAGE family member L2)
- CSRNP3 (cysteine and serine rich nuclear protein 3)
- GJA1 (gap junction protein alpha 1)
- IL17RD (interleukin 17 receptor D)
- ELAVL2 (ELAV like RNA binding protein 2)
- SEMA6D (semaphorin 6D)
- ZNF532 (zinc finger protein 532)

Gene list: Ataxia-intellectual disability-oculomotor apraxia-cerebellar cysts syndrome ORPHA:370022
